L-methionine metabolic process
Xenopus tropicalis, Gene Ontology annotations

The chemical reactions and pathways involving L-methionine (2-amino-4-(methylthio)butanoic acid), a sulfur-containing, essential amino acid found in peptide linkage in proteins.

Identifier: GO:0006555
Synonyms: methionine metabolism
Parent terms: is a sulfur amino acid metabolic process; is a proteinogenic amino acid metabolic process
Child terms with annotated genes: L-methionine cycle (7); L-methionine biosynthetic process (3)
Aspect: biological process
Evidence codes: IBA biological aspect of ancestor; IEA electronic annotation

Genes annotated directly (4):
- mthfr (methylenetetrahydrofolate reductase (NAD(P)H)): acts upstream of or within, IEA
- adi1 (acireductone dioxygenase 1): involved in, IBA
- LOC100494108: involved in, IBA
- mthfd1 (methylenetetrahydrofolate dehydrogenase (NADP+ dependent) 1, methenyltetrahydrofolate cyclohydrolase, formyltetrahydrofolate synthetase): acts upstream of or within, IEA

Further genes annotated to more specific terms (8):
- apip (APAF1 interacting protein)
- mtap (methylthioadenosine phosphorylase)
- ahcy (adenosylhomocysteinase)
- mtr (5-methyltetrahydrofolate-homocysteine methyltransferase)
- mri1 (methylthioribose-1-phosphate isomerase 1)
- enoph1 (enolase-phosphatase 1)
- ahcyl2 (adenosylhomocysteinase-like 2)
- MGC75760 (uncharacterized protein MGC75760)
